Organism: Homo sapiens
Source: Enrichr library Virus-Host PPI P-HIPSTer 2020
Set type: human proteins that interact, or are predicted to interact, with a virus or viral protein
Resource: http://phipster.org/

Genes (29):
- KATNAL2 (katanin catalytic subunit A1 like 2)
- YME1L1 (YME1 like 1 ATPase)
- KATNAL1 (katanin catalytic subunit A1 like 1)
- UBD (ubiquitin like modifier D)
- SRC (SRC proto-oncogene, non-receptor tyrosine kinase)
- NOTCH1 (notch receptor 1)
- UBC (ubiquitin C)
- YWHAZ (tyrosine 3-monooxygenase/tryptophan 5-monooxygenase activation protein zeta)
- VCP (valosin containing protein)
- YWHAB (tyrosine 3-monooxygenase/tryptophan 5-monooxygenase activation protein beta)
- BRCA1 (BRCA1 DNA repair associated)
- GRB2 (growth factor receptor bound protein 2)
- SPG7 (SPG7 matrix AAA peptidase subunit, paraplegin)
- TERF1 (telomeric repeat binding factor 1)
- KATNA1 (katanin catalytic subunit A1)
- STAT3 (signal transducer and activator of transcription 3)
- ATAD3A (ATPase family AAA domain containing 3A)
- YWHAE (tyrosine 3-monooxygenase/tryptophan 5-monooxygenase activation protein epsilon)
- YWHAQ (tyrosine 3-monooxygenase/tryptophan 5-monooxygenase activation protein theta)
- ATM (ATM serine/threonine kinase)
- YWHAH (tyrosine 3-monooxygenase/tryptophan 5-monooxygenase activation protein eta)
- TAP2 (transporter 2, ATP binding cassette subfamily B member)
- FN1 (fibronectin 1)
- TERF2 (telomeric repeat binding factor 2)
- SFN (stratifin)
- PSMC4 (proteasome 26S subunit, ATPase 4)
- STAT1 (signal transducer and activator of transcription 1)
- YWHAG (tyrosine 3-monooxygenase/tryptophan 5-monooxygenase activation protein gamma)
- TK1 (thymidine kinase 1)

Set: Human rhinovirus B27 2C
